Organism: Mus musculus
Source: Gene Ontology annotations
Aspect: biological process
Evidence codes: IEA electronic annotation; IMP mutant phenotype; ISO sequence orthology; ISS sequence or structural similarity

Genes annotated directly (5):
- Cldn1 (claudin 1): involved in, ISO; IEA
- Dsg3 (desmoglein 3): involved in, ISS
- Il17a (interleukin 17A): involved in, IMP PMID:26431948
- Nphp1 (nephronophthisis 1 (juvenile) homolog (human)): involved in, ISO
- Rac1 (Rac family small GTPase 1): involved in, ISS; IEA; ISO

Genes annotated directly: involved in, IEA; ISO (5):
- Acvrl1 (activin A receptor, type II-like 1)
- Cldn5 (claudin 5)
- Epha2 (Eph receptor A2)
- Gdf2 (growth differentiation factor 2)
- Nphp4 (nephronophthisis 4 (juvenile) homolog (human))

GO term: positive regulation of bicellular tight junction assembly
Any process that activates or increases the frequency, rate or extent of tight junction assembly.
Identifier: GO:1903348
Synonyms: positive regulation of tight junction formation; up regulation of tight junction assembly; up regulation of tight junction formation; up-regulation of tight junction assembly; up-regulation of tight junction formation; upregulation of tight junction assembly
Parent terms: is a positive regulation of cell junction assembly; is a regulation of bicellular tight junction assembly
Regulates: positively regulates bicellular tight junction assembly
